Organism: Mus musculus
Source: miEAA, GO Annotations indirect mature

microRNAs (2):
mmu-miR-301b-3p, mmu-miR-181a-5p

microRNA set: cytolytic granule membrane (GO:0101004)
